Organism: Homo sapiens
Source: ChEA3 tissue library, all tissues
Content: genes co-expressed with the factor in samples of this tissue

Co-expressed genes (300):
GAPDHP40, GRPEL2P2, GAPDHP52, GAPDHP15, GAPDHP75, TMED10P2, GAPDHP28, GAPDHP36, TMED10P1, TAS2R63P, GAPDHP59, AC007016.3, RP11-347H15.2, GAPDHP67, GAPDHP39, RP11-378G13.2, GAPDHP64, GAPDHP21, TAS2R19, RP11-293I14.2, GAPDHP38, GAPDHP61, GAPDHP71, SLC35E4, GAPDHP2,
SPRY2, GAPDHP73, OTUD6B, NSMCE2, GAPDHP69, MRM1, TMEM161BP1, ADAT2, GAPDHP44, SLC67A2, LGALS3, GAPDHP42, ZHX1-C8orf76, GAPDHP1, VTI1A, GAPDHP62, ZNF71, CLYBL, FAM151B, KPTN, EIF2S2, S100A6, NUDT13, PNO1, POFUT3,
POLR2C, DGKG, GAPDHP63, ELAVL1, PEX12, GAPDHP65, ACTR1B, METTL8, FAABTP, GPKOW, C8orf76, ERAL1, UBE2K, TRIM39, ACTMAP, CIAO3, SUV39H1, SERPINB1, STX6, YARS2, C3orf18, STX17, PIGL, ETV4, TMED10,
KCNJ14, ZNF346, TMEM41A, PANX1, EIF4G2, LRRC57, PPCDC, PIH1D1, LZTS1, ASPRV1, KICS2, SRFBP1, RBM14-RBM4, ORMDL1, RP11-159J3.1, ELF1, CYP20A1, STN1, GPN2, ALKBH1, FXYD5, QTGAL, FNTB, PGGT1B, RAB7A,
RNF26, ZNF383, MAP2K3, TMEM161B, YIPF3, GRPEL2, COQ10B, TBC1D20, CHURC1-FNTB, MRPL19, CYB5R5, ZNF121, ERCC8, TADA1, SLCO4A1, HADHA, ZSCAN22, BTBD8, ZSCAN21, HEMK1, BIRC6, MTHFD2L, GORASP1, ZNF804B, ARL10,
PPP2R5E, PROS1, PSMD11, FBXW2, FICD, MAEA, GYG2P1, PIGFP2, CCT6P2, MAPK10, UNC79, KANK1, PANK3, AC066692.3, ZNF155, BFAR, NREP, NKAP, NAIF1, COX7A2P1, ZFP92, TRIB2, PSMC6, MLLT11, ZNF91,
VIP, RBM4, TCEAL7, GPRASP3, CEP170, ZNF286B, MARCHF6, KBTBD6, MRPS27, WSB1, C3orf70, PAK3, GPAT4, RP3-399J4.4, GSTA4, SATB2, TCF4, FBXL2, RP3-405J10.5, LRPAP1, OR7E7P, DLX6, ZNF773, ZNF204P, RSPH3,
KIDINS220, ZNF519, SOX11, ASIP, ZNF549, ASXL3, SERBP1P3, VDAC2P2, CEP57, PDZD9, CEP135, ZNF34, SLC35E3, TUBA1A, DSCAM, BCDIN3D, RP11-757G14.3, PHLDA1, HSDL1, ATL1, DCX, RSPRY1, IP6K2, CHMP4BP1, CCDC30,
RPS20P33, SUCLA2P3, CRMP1, UBA6, AMIGO1, ZNF25, EFCAB5, TUBB3, DDX5, AKAP9, KIFAP3, HSF2, SCOC, ZNF585A, ALG9, MTND5P1, ST8SIA2, REEP1, FBXO11, R3HDML, H2BW2, ZNF559, GSG1L, CUX2, MAGED4B,
ZNF292, SETBP1, PCDHA9, AMER2, TIAM2, MRPL18, GPR19, SOX4, ACOXL, NOL4, RP3-472M2.2, MAP2, LHX6, RP11-491H9.3, ITFG1, TRMT10B, C18orf32, RP11-411B10.4, TRAV26-2, PTCD3, ZNF737, ZNF19, RP1-138B7.4, RP11-211A18.2, NPM1P19,
PFN2, FAM241B, EPHA5, PSMB1, RP11-98J23.2, RP11-539G18.1, MTMR7, PCSK2, LCOR, RP11-307A17.2, STMN1, GNG2, MYT1L, MISO1, NYAP2, LL0XNC01-116E7.5, NEBL, NELL1, SGCB, KMT2E, MACROH2A2, AC007560.1, PGAP1, POU3F2, LUC7L,
ZNF569, ROBO2, GS1-124K5.2, MAGED1, CTC-493P15.2, VPS8, PEX11A, AC016894.1, SSBP2, MROH8, ZNF124, ANKS1B, SLC16A14, CCP110, RNF2, PCDHB16, RP11-17M15.2, CTD-3145H4.1, EEF1DP4, CDH7, CEP170P1, TMPRSS11GP, HDAC9, TMSB15B, LRIG2

Transcription factor: ZNF491 (zinc finger protein 491)
